Organism: Homo sapiens
Source: Enrichr library GeneSigDB
Set type: gene signatures transcribed from tables of published papers
Resource: https://pubmed.ncbi.nlm.nih.gov/22110038/

Genes (19):
DEPTOR, KB-67B5.16, ANK3, POU2AF1, SORD, RRP12, MYC, RRP1, ACACA, DDX31, TNFRSF17, SRSF7, MRPL12, PGK1, CRYBB1, DKC1, UCK2, NOP16, FGFR3

Gene set: 19555670-Table2b
Study: PMID:19555670
